Organism: Homo sapiens
Source: Enrichr library BioPlex 2017
Set type: proteins that physically interact with the named protein or belong to its complex
Resource: http://bioplex.hms.harvard.edu/

Genes (77):
- AATF (apoptosis antagonizing transcription factor)
- ACTA1 (actin alpha 1, skeletal muscle)
- AHDC1 (AT-hook DNA binding motif containing 1)
- CEP78 (centrosomal protein 78)
- DAP3 (death associated protein 3)
- DDX52 (DExD-box helicase 52)
- DGCR8 (DGCR8 microprocessor complex subunit)
- DHX30 (DExH-box helicase 30)
- DHX57 (DExH-box helicase 57)
- FASTKD2 (FASTK mitochondrial RNA regulator 2)
- HASPIN (histone H3 associated protein kinase)
- HELZ2 (helicase with zinc finger 2)
- LENG8 (leukocyte receptor cluster member 8)
- LTBP4 (latent transforming growth factor beta binding protein 4)
- LTV1 (LTV1 ribosome biogenesis factor)
- MCAT (malonyl-CoA-acyl carrier protein transacylase)
- MRPL13 (mitochondrial ribosomal protein L13)
- MRPL17 (mitochondrial ribosomal protein L17)
- MRPL45 (mitochondrial ribosomal protein L45)
- MRPL47 (mitochondrial ribosomal protein L47)
- MRPS11 (mitochondrial ribosomal protein S11)
- MRPS23 (mitochondrial ribosomal protein S23)
- MRPS24 (mitochondrial ribosomal protein S24)
- MRPS31 (mitochondrial ribosomal protein S31)
- MRPS35 (mitochondrial ribosomal protein S35)
- MTERF3 (mitochondrial transcription termination factor 3)
- NGRN (neugrin, neurite outgrowth associated)
- NOC4L (nucleolar complex associated 4 homolog)
- NOP14 (NOP14 nucleolar protein)
- NSUN4 (NOP2/Sun RNA methyltransferase 4)
- NUFIP1 (nuclear FMR1 interacting protein 1)
- PTCD1 (pentatricopeptide repeat domain 1)
- RBAK (RB associated KRAB zinc finger)
- RGS3 (regulator of G protein signaling 3)
- RPF1 (ribosome production factor 1 homolog)
- RPL26L1 (ribosomal protein L26 like 1)
- RPL3 (ribosomal protein L3)
- RPS15 (ribosomal protein S15)
- RPS27A (ribosomal protein S27a)
- RPS3A (ribosomal protein S3A)
- RRP12 (ribosomal RNA processing 12 homolog)
- SMARCAD1 (SNF2 related chromatin remodeling ATPase with DExD box 1)
- SPIN1 (spindlin 1)
- SPIN3 (spindlin family member 3)
- STAU2 (staufen double-stranded RNA binding protein 2)
- TOPORS (TOP1 binding arginine/serine rich protein, E3 ubiquitin ligase)
- TRIM24 (tripartite motif containing 24)
- TRIM28 (tripartite motif containing 28)
- TRIM33 (tripartite motif containing 33)
- TRIM39 (tripartite motif containing 39)
- TRIM71 (tripartite motif containing 71)
- TRUB2 (TruB pseudouridine synthase family member 2)
- TSPYL2 (TSPY like 2)
- UTP15 (UTP15 small subunit processome component)
- YARS2 (tyrosyl-tRNA synthetase 2)
- YBX1 (Y-box binding protein 1)
- YTHDC2 (YTH N6-methyladenosine RNA binding protein C2)
- ZBTB11 (zinc finger and BTB domain containing 11)
- ZBTB24 (zinc finger and BTB domain containing 24)
- ZKSCAN8 (zinc finger with KRAB and SCAN domains 8)
- ZNF107 (zinc finger protein 107)
- ZNF121 (zinc finger protein 121)
- ZNF184 (zinc finger protein 184)
- ZNF316 (zinc finger protein 316)
- ZNF324 (zinc finger protein 324)
- ZNF445 (zinc finger protein 445)
- ZNF460 (zinc finger protein 460)
- ZNF624 (zinc finger protein 624)
- ZNF629 (zinc finger protein 629)
- ZNF644 (zinc finger protein 644)
- ZNF689 (zinc finger protein 689)
- ZNF746 (zinc finger protein 746)
- ZNF780A (zinc finger protein 780A)
- ZNF888 (zinc finger protein 888)
- ZNF92 (zinc finger protein 92)
- ZNHIT3 (zinc finger HIT-type containing 3)
- ZSCAN25 (zinc finger and SCAN domain containing 25)

Set: ZNF324B
